Transcription factor: TRIP13 (thyroid hormone receptor interactor 13)
Species: Homo sapiens
Database: TransmiR v3, ChIP-seq

Level 1: binding at a predicted promoter (5):
hsa-mir-10401, hsa-mir-12136, hsa-mir-3648-1, hsa-mir-6724-1, hsa-mir-6724-3
